# REPIN1 (replication initiator 1)

Organism: Homo sapiens
Source: ChEA3 tissue library, osteoblast
Content: genes co-expressed with the factor in samples of this tissue

Co-expressed genes (299):
PRR5 HOXD13 CACTIN HOXC13 OR13C2 AL078584.1 TNFAIP2 CORO6 ANO4 RTL10 SCRIB AGRN ZNF703 TOP3B CSNK1E GPRC5B SALL1 PRIMA1 PCNX3 TLNRD1 ZNF775 ZNF618 POR LZTS2 SIN3B
CPSF1 UPF1 CTBP1 LRRC14 AGAP3 ZC3H7B SAP25 FBXL19 ZBED10P ADAR AP5B1 CLDN11 TAF1C ATXN7L2 TMEM94 HELZ2 CDC42EP4 CAPN15 LGALS9 ZC3H4 SOCS1 SAFB SAFB2 KMT2B ECE1
MIGA2 FOXF1 BATF2 HLA-H DUS1L CAPN10 PTCH1 LYPD3 CSNK1G2 MATN2 LDB1 MTA1 F10 ADCY3 RP11-78F17.3 SNX19P2 RAB3D GPR153 MLLT6 TYK2 PGS1 TCIM GAK GRK5 PBX4
GJD3 HCFC1 ECEL1P2 ENGASE OLFM4 ZC3H3 CHRM2 PPP1R9B TWIST2 MAU2 HSPB3 TBX4 GIGYF1 PBX2 MEIS1 REXO1 TBKBP1 TBX5 FBRSL1 ZFP41 SIM1 SLC26A11 SERPINH1P1 ALDH1A1 TBX3
TNIP2 VSIG2 REC8 OR7E4P SBNO2 EHMT1 SLC16A5 SLC7A6OS PLEKHA6 TMEM259 FOXF2 MAP3K10 BRD1 PISD STAT5B OBSL1 AKAP17A CYBC1 ISL1 STRA6 OTULINL MGAT1 EPHB6 ZNF519P3 PAX3
BICRA ISL2 RHOT2 AR COL7A1 TRANK1 PRICKLE3 DENND4B CFAP126 UNC93B2 SORBS1 CYP19A1 CPXM2 HLA-C AC114755.3 SLC12A9 FBXO31 TSPOAP1 SYPL2 CHKB-CPT1B SHC3 HSBP1P2 SOD3 ANAPC2 EHD3
IGLC1 IRF2BPL GRAMD1A HCG4P11 CYP7B1 RASL12 TRRAP FBLN2 CTD-2545G14.7 CEBPB DLL1 RANBP10 REXO1L2P SLC26A6 HOXD12 SH3BP2 HIP1R DGCR2 GAGE12J TRIP6 STK11 S1PR3 PIM3 SRCAP GPSM1
SHOX2 NEURL4 RP4-808O4.2 OSR2 TDRD10 ARID3A ZNF316 RIPOR3 PDZK1IP1 ADH1B RGL3 SERINC2 TMEM140 CRABP1 CD79B GLDN BRINP2 IRAK3 XXBAC-BPG246D15.9 KMT2D TLE1 RASL11A SLC10A6 LLGL1 CSNK1D
MASP1 EIF4BP2 ACVRL1 RPL26P3 ADGRA2 ASB13 LINC02572 HOXC12 BHLHE22 OSBPL5 ZNF746 WDR6 EGLN2 PTK2B CNNM1 HNRNPA1P69 PTK7 BAZ2A C3 MBL3P SNCAIP LMTK3 FAM229A CLDN23 WDR55
C1orf226 PLCH1 RP11-44N12.4 APCDD1 SLC27A2 CLIC6 EDC4 SIX5 PCDH8 RPL3P2 TNFSF13B OAF RASSF5 AC018738.2 IRX1 WNT2 CD1D SLC39A8 OGFR CLUHP1 CTD-2230M5.3 DEFB129 KRTAP13-6P MED15P4 NDUFA5P8
RP11-715L17.1 RPL7AP12 TIMM17BP1 TRIM51DP KLHL17 ADAM33 ZNF598 PRR12 TERT E2F4 NDRG4 ACP5 FRAS1 NYNRIN COL27A1 RP11-104C4.4 TWIST1 MTATP6P13 STOM YPEL4 PRDM8 SFRP1 OR10Q1 APOD PSG9
IRS1 IRX2-DT HSD11B1 CSF1 PPP1R26 KRABD3 INPP5E GTPBP3 CYP24A1 ADM PLIN4 RP3-509I19.1 TPRA1 PGM5 SHROOM3 ADGRG6 CPT1B ZSWIM8 CP CREBBP DHX34 GGA3 TMEM79 GPX1P2
